Organism: Homo sapiens
Source: ChEA3 tissue library, innate immunity
Content: genes co-expressed with the factor in samples of this tissue

Co-expressed genes (300):
PCDHA4, SCAI, DPY19L3, ZNF292, ZKSCAN1, TNRC6B, ZC3H6, SETD5, XKR4, ZNF605, CEP97, C12orf76, CHD7, KAT6B, ATRX, IFT81, BOD1L1, UBN2, CLASP1, NF1, GJC1, AS3MT, AKAP9, PSIP1, NEGR1,
SMARCC2, CDH8, ARHGEF9, ZC3H13, LRRC37BP1, AGO3, ZNF74, FOXK1, CASC3, ARL10, MBD5, DISP2, MSI2, MINDY2, GABRB3, ZFP14, PRRC2B, LSAMP, KMT2A, RPGRIP1L, INTU, KLHL7, NSD3, RFTN2, MAGI2,
PHF14, PCYT1B, FTO, CNTNAP3B, HACE1, DYNC2I1, SLC25A36, GPRASP3, FER, ADGRA3, CACNG8, PAAF1, ABI2, KIAA1958, TMEM106B, ARK2C, PM20D2, SHANK2, NUDT3, STX1B, KIAA1549, RBMS3, ST8SIA1, FRRS1L, WDR27,
GPC2, ATCAY, NONO, GPR173, CSMD2, DAAM1, TTC3, NFIB, ADGRL3, ENC1, IFT38, DBN1, PDS5B, GPT2, ZC3H14, MYT1L, NR2F2, SLC7A14, SCD5, AP3B2, NTRK3, ATP9A, KDM5B, PTBP2, ADAM22,
TTLL7, ZNF470, STK33, WNK3, DNMT3A, SPTBN1, GABRA2, RSF1, DOCK7, CLSTN2, ZNF395, SLC4A8, IGF1R, ZNF677, SOX12, SOX4, ZNF229, DOK6, TOP2B, RP11-382A20.3, RCN2, SCN3B, IPO9, LIPG, TIAL1,
SULT1C4, BICD1, KLF7, DENND5B, KIF3A, YLPM1, VLDLR, SRGAP3, STXBP1, SLC29A4, SOCS7, C3orf70, MCF2L, OGA, PTPN13, PLCXD3, NOVA1, DDX6, ADCY2, RERE, EPB41L4A, CELSR3, ZFYVE9, CBX5, ZNF606,
VMA21, TNKS, RGMA, ZFHX4, ZNF558, SYTL2, GABRG3, ZNF532, CNTNAP4, CECR2, DACH1, KALRN, PNMA2, SYT16, CASTOR3P, KLHL23, GOLGA6L9, GRIN2B, CADPS, TRIOBP, PCNX4, HLTF, ENOX1, PCDH15, SOX11,
SKIDA1, PYGO1, ARHGAP32, SCHIP1, CSMD1, TBC1D24, DRAXIN, RSBN1, CHGB, MSI1, MYEF2, CEP290, CXXC4, CRACD, RGS17, ZEB1, NCKAP1, MAGI1, FZD3, CCDC90B, CACNA1C, ALDH7A1, LRRC4C, USP49, RP3-403A15.5,
MORN4, TP53BP1, VAMP2, PPP2R2B, RNF150, LNPK, MYH10, POU2F1, ARFGEF3, SCRN3, MAST1, ARHGAP35, DPP10, ST6GAL2, RNF157, SRCIN1, DLG2, RUNDC3B, CSNK1E, PTPRZ1, PGAP1, NAP1L1, FAT3, CDH6, TSPAN6,
LSM14A, IRS1, ROBO2, LMX1B, TMEM178B, PTPN11, FNBP1L, ARMCX4, LRRC49, HECTD4, MAP2, NLGN3, TMTC2, CRB1, MAP3K9, KATNAL1, TMOD2, NOVA2, MAPK10, WDR17, NKAPD1, ASXL3, DZIP3, NEO1, SDK1,
HMGN1, PAK3, SLITRK5, STOX2, CLSTN3, ZBTB18, NAPB, GRIA4, GRIA3, IFT172, TMTC4, NLGN1, NMNAT2, CCDC102B, C11orf87, NFIA, PEG3, KIF5C, DZIP1, DENND2A, DLG5, ANK2, SEMA6A, PPP1R9A, GRIK3,
SLC30A9, PNN, MSL1, MARCHF6, MAP6, SCN3A, MAP1B, ADGRB3, GPSM2, LRRC7, MATR3, RUFY3, ANKRD13B, ABAT, SENP2, BEX1, MAGI3, PLCE1, CXADR, GPM6B, EIF4G3, CTNND2, CLASP2, ZNF608, USP22

Transcription factor: ZNF445 (zinc finger protein 445)
